Gene list: MP_INCREASED_BRAIN_WEIGHT
Species: Mus musculus
Database: MSigDB 2026.2.Mm, Mammalian Phenotype Ontology
Description: greater than average weight of the brain
Exact source: MP:0002176

Members (43):
- Mocos (molybdenum cofactor sulfurase)
- Sgta (small glutamine-rich tetratricopeptide repeat (TPR)-containing, alpha)
- Hmga2 (high mobility group AT-hook 2)
- Spef2 (sperm flagellar 2)
- Slc6a4 (solute carrier family 6 (neurotransmitter transporter, serotonin), member 4)
- Rab39b (RAB39B, member RAS oncogene family)
- Hirip3 (HIRA interacting protein 3)
- Tbc1d7 (TBC1 domain family, member 7)
- Pik3r2 (phosphoinositide-3-kinase regulatory subunit 2)
- Cdkn1b (cyclin dependent kinase inhibitor 1B)
- Spin4 (spindlin family, member 4)
- Nbea (neurobeachin)
- Selenbp1 (selenium binding protein 1)
- Mecp2 (methyl CpG binding protein 2)
- Cd81 (CD81 antigen)
- Akt3 (Akt serine/threonine kinase 3)
- Tmem263 (transmembrane protein 263)
- Ddit3 (DNA-damage inducible transcript 3)
- Fads1 (fatty acid desaturase 1)
- Wwox (WW domain-containing oxidoreductase)
- Pcmt1 (protein-L-isoaspartate (D-aspartate) O-methyltransferase 1)
- Pappa2 (pappalysin 2)
- Mmut (methylmalonyl-Coenzyme A mutase)
- Smarca1 (SNF2 related chromatin remodeling ATPase 1)
- Pten (phosphatase and tensin homolog)
- Pura (purine rich element binding protein A)
- Taok1 (TAO kinase 1)
- Gpld1 (glycosylphosphatidylinositol specific phospholipase D1)
- Slc12a6 (solute carrier family 12, member 6)
- Adipor2 (adiponectin receptor 2)
- Mbd5 (methyl-CpG binding domain protein 5)
- Klf3 (Kruppel-like transcription factor 3 (basic))
- Phf2 (PHD finger protein 2)
- Kcna1 (potassium voltage-gated channel, shaker-related subfamily, member 1)
- Cdkn1a (cyclin dependent kinase inhibitor 1A)
- Gpr85 (G protein-coupled receptor 85)
- Chd8 (chromodomain helicase DNA binding protein 8)
- Ids (iduronate 2-sulfatase)
- Nfix (nuclear factor I/X)
- Arhgap44 (Rho GTPase activating protein 44)
- Ghr (growth hormone receptor)
- Cyp11b1 (cytochrome P450, family 11, subfamily b, polypeptide 1)
- Mlc1 (megalencephalic leukoencephalopathy with subcortical cysts 1 homolog (human))
